Mean blood pressure
Homo sapiens, Enrichr library DisGeNET

Set type: genes associated with a disease
Resource: https://www.disgenet.org

Genes (32):
- BORCS7-ASMT (BORCS7-ASMT readthrough (NMD candidate))
- SLIT1 (slit guidance ligand 1)
- ESRRG (estrogen related receptor gamma)
- ZNF652 (zinc finger protein 652)
- NXN (nucleoredoxin)
- MTHFR (methylenetetrahydrofolate reductase)
- ARL3 (ARF like GTPase 3)
- PLEKHA7 (pleckstrin homology domain containing A7)
- DAPK1 (death associated protein kinase 1)
- ATXN2 (ataxin 2)
- KCNMA1 (potassium calcium-activated channel subfamily M alpha 1)
- ZNF831 (zinc finger protein 831)
- KAT2B (lysine acetyltransferase 2B)
- BORCS7 (BLOC-1 related complex subunit 7)
- GOSR2 (golgi SNAP receptor complex member 2)
- LINC02227 (long independently transcribed non-coding RNA 2227)
- ATP2B1 (ATPase plasma membrane Ca2+ transporting 1)
- KCNQ1 (potassium voltage-gated channel subfamily Q member 1)
- MECOM (MDS1 and EVI1 complex locus)
- NT5C2 (5'-nucleotidase, cytosolic II)
- FBXL13 (F-box and leucine rich repeat protein 13)
- CACNB2 (calcium voltage-gated channel auxiliary subunit beta 2)
- MAPKAP1 (MAPK associated protein 1)
- ARHGAP42 (Rho GTPase activating protein 42)
- CABCOCO1 (ciliary associated calcium binding coiled-coil 1)
- CSK (C-terminal Src kinase)
- EHBP1L1 (EH domain binding protein 1 like 1)
- FES (FES proto-oncogene, tyrosine kinase)
- TBX2 (T-box transcription factor 2)
- WBP1L (WW domain binding protein 1 like)
- MAP4 (microtubule associated protein 4)
- SLC39A8 (solute carrier family 39 member 8)
